Organism: Homo sapiens
Source: Harmonizome dataset Pathway Commons Protein-Protein Interactions
Set type: interacting protein
Association: protein-protein associations from low-throughput or high-throughput protein-protein interaction data
Measurement: association by data aggregation

Genes (1428):
AAK1 AAMP AARS1 ABCD1 ABCF1 ABHD10 ACACA ACADM ACAT1 ACLY ACOT13 ACOT8 ACOX1 ACTA2 ACTB ACTBL2 ACTG1 ACTG2 ACTN1 ACTN2 ACTN3 ACTN4 ACTR3 ADAM10 ADK
ADRB2 AFDN AFG3L2 AGL AGO1 AGO2 AGO3 AGPAT5 AHCY AHNAK AHSA1 AIFM1 AIMP1 AIMP2 AKR1C1 ALAD ALB ALDH18A1 ALDH1B1 ALDH1L2 ALDH2 ALDH3A2 ALDH7A1 ALDH9A1 ALDOA
ALDOC ALYREF AMPD1 ANAPC1 ANAPC2 ANK2 ANKFY1 ANP32B ANXA1 ANXA2 ANXA4 ANXA5 ANXA6 ANXA7 AP1B1 AP2A1 AP2A2 AP2B1 AP2M1 AP3B1 APEH APOBEC3B APOBEC3C ARF1 ARF3
ARF6 ARG1 ARHGAP4 ARHGEF1 ARHGEF2 ARHGEF7 ARL2 ARPC3 ARPC4 ARRB2 ASS1 ATAD1 ATAD3A ATAD3C ATG16L1 ATG3 ATG4A ATG4B ATG7 ATL3 ATP13A2 ATP1A1 ATP1A2 ATP1A3 ATP1A4
ATP2A1 ATP2A2 ATP2A3 ATP2B1 ATP2B2 ATP2B3 ATP2B4 ATP4A ATP5F1A ATP5F1B ATP5F1C ATP5MG ATP5PO ATP6V1A ATP6V1B2 ATP6V1G2 ATP6V1H ATXN10 AZGP1 BABAM2 BAG2 BAG4 BAG6 BCAS2 BCKDHA
BCL2L2-PABPN1 BEND5 BMP2K BRIX1 BROX BTF3 BUB3 BZW2 C11orf68 C18orf32 C1QBP C8orf33 CACYBP CAD CALM1 CALML5 CALR CALU CAMK2D CAND1 CANX CAP1 CAPN2 CAPRIN1 CAPZA1
CAPZB CARD9 CARM1 CARS1 CASP8 CAT CAV1 CBR1 CBR3 CBS CBX3 CCT2 CCT3 CCT4 CCT5 CCT6A CCT7 CCT8 CD109 CD19 CD276 CD44 CD55 CD59 CD63
CD81 CD9 CDC37 CDC5L CDK1 CDK2 CDK4 CDSN CELF2 CFL1 CHD4 CHI3L1 CHTOP CIRBP CIZ1 CKAP4 CKAP5 CKB CLGN CLIC1 CLIC2 CLIC4 CLIC5 CLINT1 CLN8
CLNS1A CLTB CLTC CLTCL1 CLU CMBL CNN2 CNN3 CNOT1 CNOT10 CNOT11 CNOT12 CNOT2 CNOT3 CNOT6L CNOT7 CNOT8 CNOT9 CNP COA6 COLGALT1 COMT COPA COPB1 COPB2
COPE COPG1 COPG2 COPS5 CORO1B CORO1C CORO7 COXFA4 CPAP CPM CPNE1 CPS1 CPSF1 CPSF6 CPSF7 CPT1A CRKL CSDE1 CSE1L CSNK2A1 CSNK2A2 CSNK2B CSPG4 CSTA CSTB
CSTF3 CTPS1 CTPS2 CTSA CTSB CTSD CUL1 CUL3 CUL4A CUL4B CUL5 CUL9 CYFIP1 CYFIP2 CYP2C8 CYP4Z2P CYRIA CYRIB DAAM1 DAB2 DAG1 DAP3 DARS1 DAZAP1 DCD
DCTN2 DDB1 DDOST DDX1 DDX17 DDX18 DDX20 DDX21 DDX24 DDX27 DDX39A DDX39B DDX3X DDX41 DDX47 DDX5 DDX6 DENND3 DGAT2L7P DHCR24 DHCR7 DHX15 DHX30 DHX36 DHX57
DHX8 DHX9 DIAPH1 DIMT1 DKC1 DLAT DLD DLST DNAAF4 DNAJA1 DNAJA2 DNAJB1 DNAJB11 DNAJC10 DNAJC7 DNAJC9 DNM1 DNM1L DNM2 DNM3 DOCK7 DOCK8 DOK1 DOK7 DPF2
DPYSL2 DSC2 DSG1 DSG2 DSG4 DSP DUT DYNC1H1 DYNC1I2 DYNC1LI1 DYNC1LI2 EBNA1BP2 ECH1 ECPAS EEF1A1 EEF1A2 EEF1B2 EEF1D EEF1G EEF2 EFTUD2 EIF2AK2 EIF2S2 EIF2S3 EIF3A
EIF3B EIF3C EIF3D EIF3E EIF3F EIF3H EIF3K EIF3L EIF4A1 EIF4A2 EIF4A3 EIF4G1 EIF4G3 EIF4H EIF5 EIF5A EIF5A2 EIF5B EIF6 ELAVL1 ELMO2 EMG1 ENG ENO1 ENO2
EPB41 EPDR1 EPN1 EPPK1 EPRS1 EPS15 ERGIC3 ERH ERLIN1 ERLIN2 ERO1A ERP29 ESYT1 ESYT2 EWSR1 EXOC5 EXOSC1 EXOSC10 EXOSC2 EXOSC3 EXOSC4 EXOSC9 EZR F7 F8
FAF2 FAM91A1 FAR1 FARSB FASN FAU FBL FBXO6 FDFT1 FECH FEN1 FERMT3 FKBP10 FKBP8 FLCN FLG FLG2 FLNA FLNB FLNC FLOT1 FLOT2 FN1 FNIP1 FOLR1
FOXK1 FOXK2 FSCN1 FTO FTSJ3 FUS FYCO1 G3BP1 G3BP2 G6PD GABARAP GABARAPL1 GABARAPL2 GALE GALK1 GANAB GAPDH GAR1 GARS1 GART GDI2 GFAP GFM1 GFPT1 GFPT2
GGH GLA GLB1 GLO1 GLRX3 GLUD1 GM2A GMDS GMPPA GMPS GNA12 GNA13 GNAI1 GNAI2 GNAI3 GNAL GNAO1 GNAS GNAT3 GNB1 GNB2 GNB4 GNL3 GOT2 GPC4
GPC6 GPI GRB2 GRK2 GRK3 GRSF1 GRWD1 GSN GSTK1 GSTO1 GSTP1 GTF2A1 GTF2I GTF3C3 GTPBP4 GUCY2F GYG1 GYS1 H1-0 H1-10 H1-2 H1-4 H1-5 H2AC1 H2AC4
H2AX H2AZ2 H2BC11 H2BC12L H2BC13 H2BC21 H4C6 HACD3 HADHA HADHB HARS1 HAT1 HDAC1 HDAC5 HEATR3 HERC2 HEXA HIBCH HLA-A HLA-B HLA-DRB1 HMGA1 HMGB1 HMGB2 HNRNPA0
HNRNPA1 HNRNPA1L2 HNRNPA2B1 HNRNPA3 HNRNPAB HNRNPC HNRNPCL1 HNRNPD HNRNPDL HNRNPF HNRNPH1 HNRNPH2 HNRNPH3 HNRNPK HNRNPL HNRNPM HNRNPR HNRNPU HNRNPUL1 HNRNPUL2 HP1BP3 HPRT1 HSD17B10 HSD17B4 HSDL2
HSP90AA1 HSP90AA2P HSP90AA4P HSP90AB1 HSP90AB2P HSP90AB4P HSP90B1 HSPA1B HSPA1L HSPA4 HSPA4L HSPA5 HSPA6 HSPA7 HSPA8 HSPA9 HSPB1 HSPD1 HSPE1 HSPG2 HSPH1 HUWE1 HYOU1 IARS1 IDH1
IDH2 IDH3A IDI1 IGBP1 IGF2BP1 IGF2BP2 IGF2BP3 IGF2R IGHG2 IGHM IGKV1-5 IGLL1 IGSF8 IKBIP IKBKB IKBKE IKBKG ILF2 ILF3 ILK ILKAP IMMT IMPDH2 IPO4 IPO5
IPO7 IPO8 IPO9 IQCB1 IQGAP1 IQGAP2 IQSEC1 IRGQ IRS4 ITGA3 ITGA4 ITGA5 ITGA6 ITGAV ITGB1 ITGB2 ITM2C JCHAIN JUP KANK2 KARS1 KBTBD6 KCNH2 KCTD12 KEAP1
KHDRBS1 KHSRP KIDINS220 KIF5A KIF5B KIF5C KLC1 KLHL12 KPNA2 KPNB1 KRT1 KRT10 KRT13 KRT14 KRT16 KRT17 KRT18 KRT2 KRT24 KRT27 KRT3 KRT31 KRT33B KRT35 KRT4
KRT5 KRT6A KRT6B KRT6C KRT71 KRT75 KRT76 KRT77 KRT78 KRT80 KRT82 KRT85 KRT9 KTN1 KYAT3 L1CAM LANCL1 LARP1 LARS1 LASP1 LCP1 LDHA LDHB LETM2 LGALS1
LGALS3 LGALS3BP LGALS7B LGMN LIN7A LLGL1 LMAN2 LMNA LPCAT1 LPCAT2 LRBA LRPPRC LRRC15 LRRC47 LRRC59 LRRC8C LSM12 LSM2 LTV1 LUC7L2 LYAR M6PR MACF1 MAP1A MAP1B
MAP1LC3A MAP1LC3B MAP1S MAP4 MAP7D1 MAPK1 MAPK13 MAPRE1 MARCKS MARS1 MAT2A MAT2B MATR3 MCAM MCCC2 MCM2 MCM3 MCM4 MCM5 MCM6 MCM7 MDH2 MDM2 MDN1 METTL23
MIF MME MMP2 MOGS MOV10 MPP1 MPP2 MPZL1 MRPL13 MRPS11 MRPS14 MRPS22 MRPS23 MRPS28 MRPS34 MRPS6 MRTO4 MSH2 MSH6 MSI2 MSN MTA2 MTAP MTHFD1 MTHFD1L
MTNR1A MTNR1B MTPN MTREX MYBBP1A MYCBP2 MYH10 MYH9 MYL12B MYL4 MYL6 MYO1B MYO1E MYO1F NAA15 NACA NACA4P NAP1L1 NAP1L4 NAPA NAPG NARS1 NASP NAT10 NAXE
NBR1 NCAPG NCBP1 NCKAP1L NCOA5 NCOA7 NCSTN NDUFA2 NDUFA5 NDUFA9 NDUFS1 NDUFS3 NDUFV2 NECAP2 NEDD4 NEK1 NEK9 NEO1 NFKB1 NHP2 NIBAN1 NIF3L1 NIP7 NIPSNAP1 NIPSNAP2
NKRF NME1 NME2 NOC3L NOM1 NOMO1 NONO NOP2 NOP58 NPM1 NRDC NSF NSMAF NT5E NUCB1 NUCLEOLIN NUDC NUDT1 NUDT16L1 NUDT21 NUP155 NUP205 NUP210 NUP214 NUP88
NXF1 OAT OGDH OGDHL OLA1 OPLAH OSBPL3 OTULINL P3H1 P4HA2 P4HB PA2G4 PABPC1 PABPC3 PABPC4 PABPN1 PACS1 PAFAH1B2 PAICS PAIP2 PARP1 PCBD1 PCBP1 PCBP2 PCMT1
PCNA PCYT1A PDAP1 PDCD10 PDCD5 PDCD6 PDCD6IP PDHA1 PDHB PDIA3 PDIA4 PDLIM5 PDXK PEBP1 PEF1 PELO PELP1 PFDN5 PFKL PFKP PFN1 PFN2 PGAM1 PGAM2 PGAM5
PGK1 PGRMC1 PHB1 PHB2 PHGDH PI4KA PICALM PIP PKM PKP1 PLAA PLEC PLIN3 PLOD1 PLOD3 PLRG1 PLS1 PLS3 PLXNB2 POF1B POFUT1 POFUT2 POLD1 POLR1A POLR1C
POLR2A POLR2C POLR2E PPA1 PPA2 PPFIA3 PPIA PPIB PPID PPM1G PPP1CA PPP1CB PPP1CC PPP2CA PPP2CB PPP2R1A PPP2R2A PPP2R2B PPP3CA PPP3CB PPP4R4 PPT1 PRDX1 PRDX2 PRDX3
PRDX4 PRDX6 PRH2 PRKAA1 PRKAB1 PRKACA PRKACB PRKAG1 PRKAR2A PRKCB PRKCD PRKCI PRKCSH PRKCZ PRKD1 PRKDC PRKN PRMT1 PRMT5 PRNP PROCR PRPF19 PRPF38B PRPF39 PRPF4
PRPF6 PRPF8 PRPH PRPS2 PRR4 PRRC2C PSIP1 PSMA2 PSMA5 PSMA6 PSMB1 PSMB2 PSMB3 PSMB4 PSMB5 PSMC3 PSMC4 PSMC5 PSMC6 PSMD1 PSMD11 PSMD12 PSMD13 PSMD14 PSMD2
PSMD3 PSMD6 PSMD7 PSME3 PSMG1 PSMG2 PSPC1 PTBP1 PTGES2 PTGES3 PTGFRN PTK2B PUF60 PURA PWP1 PYCR2 PYGL QARS QKI QPCT RAB10 RAB11B RAB11FIP5 RAB15 RAB1A
RAB33B RAB35 RAB39A RAB3GAP2 RAB5C RAB7A RAC1 RACK1 RAE1 RALY RAN RANBP2 RANBP6 RAP1A RAP1B RAP2B RARS1 RASSF1 RASSF5 RBBP4 RBBP6 RBM12 RBM12B RBM14 RBM15
RBM15B RBM22 RBM28 RBM3 RBM34 RBM39 RBM4B RBMX RBMXL2 RC3H1 RC3H2 RCBTB1 RCC1 RCC2 RCN1 RCN2 RDX RFC1 RFC2 RFC4 RFC5 RMDN1 RNH1 RNMT RNPEP
RNPS1 RO60 RPA1 RPA2 RPF2 RPL10 RPL10A RPL10L RPL11 RPL12 RPL13 RPL13A RPL14 RPL15 RPL18 RPL18A RPL19 RPL21 RPL22 RPL23 RPL23A RPL24 RPL26L1 RPL27 RPL27A
RPL28 RPL29 RPL3 RPL30 RPL31 RPL34 RPL35 RPL35A RPL36 RPL37A RPL38 RPL4 RPL5 RPL6 RPL7 RPL7A RPL7L1 RPL8 RPLP0 RPLP1 RPLP2 RPN1 RPN2 RPS10 RPS11
RPS13 RPS14 RPS15 RPS15A RPS16 RPS17 RPS18 RPS19 RPS2 RPS20 RPS23 RPS24 RPS25 RPS26 RPS3 RPS4X RPS5 RPS6 RPS6KA1 RPS6KA2 RPS6KA3 RPS7 RPS8 RPS9 RPTN
RRM1 RRM2 RRP1 RRS1 RSL1D1 RSU1 RTCB RTRAF RUVBL1 RUVBL2 S100A11 S100A16 S100A4 S100A8 S100A9 SAFB SAFB2 SAMHD1 SAR1A SART3 SCAMP3 SCCPDH SCFD2 SCRIB SCYL1
SDF4 SDHA SDHB SEC22B SEC23A SEC23B SEC24A SEC24B SEC24C SEC61A1 SEC61B SEC63 SEPTIN2 SEPTIN9 SERBP1 SERPINB13 SERPINB2 SERPINB3 SERPINB4 SERPINB8 SERPINH1 SET SF1 SF3A1 SF3A3
SF3B1 SF3B3 SF3B4 SFN SFPQ SFXN3 SH3BP1 SHMT1 SIPA1 SLC16A1 SLC1A5 SLC25A1 SLC25A12 SLC25A13 SLC25A24 SLC25A3 SLC25A5 SLC25A6 SLC2A4 SLC3A2 SLC44A1 SLC7A5 SLK SMAP2 SMARCA4
SMARCB1 SMARCC1 SMARCC2 SMC1A SMCHD1 SMURF1 SNAP23 SND1 SNRNP200 SNRNP27 SNRNP70 SNRPA SNRPB SNRPC SNRPD1 SNRPD2 SNRPD3 SNRPE SNRPF SNRPG SNU13 SOD2 SPTAN1 SPTBN1 SQOR
SQSTM1 SRI SRP14 SRP9 SRPRA SRPX SRRM2 SRRT SRSF1 SRSF10 SRSF11 SRSF2 SRSF3 SRSF4 SRSF5 SRSF6 SRSF7 SRSF9 SSB SSBP1 SSR4 ST13 STAT3 STBD1 STIP1
STK3 STK4 STOM STOML2 STON2 STRAP STRBP STX4 STXBP2 STXBP3 SUB1 SUCLA2 SUMF2 SUMO1 SUMO4 SUN2 SUPT16H SUPT5H SURF4 SYNCRIP TAF15 TAGLN2 TARDBP TARS1 TBC1D15
TBC1D2B TCP1 TECR TEFM TENM3 TEX10 TF TFAM TFG TFRC TGM1 TGM2 TGM3 THOC6 TIA1 TIAL1 TIMM50 TK1 TKT TLN1 TMC1 TMED10 TMEM160 TMEM33 TMPO
TNFRSF14 TNPO1 TNPO2 TNRC6B TOP1 TOR1A TOR1B TPD52 TPD52L2 TPI1 TPM3 TPP1 TPR TRA2A TRAF6 TRAP1 TRIM21 TRIM28 TRIM41 TRIM45 TRIP13 TSLIG3A TSPAN14 TSPAN9 TSR1
TSR2 TTBK2 TTC9C TTLL12 TTN TUBA1C TUBA3C TUBA4A TUBAL3 TUBB TUBB1 TUBB2A TUBB3 TUBB4A TUBB4B TUBB6 TUBB8 TUFM TUT4 TXN TXNDC12 TXNDC5 TXNL1 TYSND1 U2AF1
U2AF2 U2SURP UBA1 UBA5 UBA52 UBA7 UBC UBD UBE2L3 UBE2M UBE2N UBE3C UBR4 UGDH UNC80 UPF1 UQCRC2 USP15 USP39 VAPA VAPB VARS1 VASP VAT1 VCL
VCP VDAC2 VIM VKORC1 VPS26A VPS28 VPS35 VSIG8 VTN WASHC5 WBP2 WDFY3 WDR11 WDR45B WDR48 WDR5 WDR62 WDR77 XPNPEP3 XPO1 XPO4 XPO5 XPO7 XPOT XRCC4
XRCC5 XRCC6 XRN2 YAE1 YBX1 YBX3 YES1 YLPM1 YTHDC2 YTHDF2 YWHAB YWHAE YWHAG YWHAH YWHAQ YWHAZ ZC3H4 ZC3HAV1L ZCCHC3 ZCCHC8 ZMPSTE24 ZNF207 ZNF326 ZNF510 ZNF638
ZW10 ZWILCH ZYX

Gene set: PDIA6
protein disulfide isomerase family A, member 6. Protein disulfide isomerases (EC 5.3.4.1), such as PDIA6, are endoplasmic reticulum (ER) resident proteins that catalyze formation, reduction, and isomerization of disulfide bonds in proteins and are thought to play a role in folding of disulfide-bonded proteins (Hayano and Kikuchi, 1995 [PubMed 7590364]).[supplied by OMIM, Mar 2008] (NCBI Entrez Gene Database, 10130)
Link: http://www.ncbi.nlm.nih.gov/gene/10130
